heparan sulfate proteoglycan metabolic process
Bos taurus, Gene Ontology annotations

The chemical reactions and pathways involving heparan sulfate proteoglycans, which consist of a core protein linked to a heparan sulfate glycosaminoglycan. The heparan sulfate chain is composed of the repeating disaccharide unit beta-(1,4)-N-acetyl-D-glucosamine-alpha-(1,4)-hexuronic acid, the former being either sulfated or deacetylated on its amino group as well as sulfated on one of its hydroxyl groups, and the latter being a mixture of sulfated and nonsulfated D-glucuronic and L-iduronic acids.

Identifier: GO:0030201
Synonyms: heparan sulfate proteoglycan metabolism; heparan sulphate proteoglycan metabolic process; heparan sulphate proteoglycan metabolism
Parent terms: is a proteoglycan metabolic process
Child terms with annotated genes: heparan sulfate proteoglycan biosynthetic process (21); heparan sulfate proteoglycan catabolic process (11)
Aspect: biological process
Evidence codes: IEA electronic annotation; ISS sequence or structural similarity

Genes annotated directly (2):
- SULF2 (sulfatase 2): involved in, IEA
- SULF1 (sulfatase 1): involved in, ISS; IEA

Further genes annotated to more specific terms (30):
XYLT1 GPC1 HPSE EXTL1 NDST2 HS3ST3B1 HS3ST3A1 B3GALT6 HS3ST4 NDST1 EXT2 IDS DSE GNS UGDH EXTL3 LOC101904377 GLCE HGSNAT EXT1 IDUA NDST3 NDST4 HS2ST1 XYLT2
HS6ST3 HS3ST1 SGSH SLC35D1 NAGLU
